Organism: Candidozyma auris
Source: Gene Ontology annotations
Aspect: cellular component
Evidence codes: IEA electronic annotation

Genes annotated directly: located in, IEA (7):
B9J08_004927, B9J08_004989, CJI97_001057, CJI97_001419, CJI97_002112, CJI97_005011, CJI97_005222

Further genes annotated to more specific terms (1):
CJI97_000059

GO term: mitochondrial outer membrane
The outer, i.e. cytoplasm-facing, lipid bilayer of the mitochondrial envelope.
Identifier: GO:0005741
Synonyms: mitochondrion outer membrane; outer mitochondrial membrane; outer mitochondrion membrane
Parent terms: is a mitochondrial membrane; is a organelle outer membrane
Child terms with annotated genes: outer mitochondrial membrane protein complex (1)
